POP1 (Homo sapiens): relations recorded in curated interaction databases

POP1 interacts with ACTC1 (BioGRID) [PMID 30890647]; ADARB1 (BioGRID) [PMID 33961781]; AGR2 (BioGRID) [PMID 30575818]; ANKRD17 (IntAct/BioGRID) [PMID 30021884]; ANLN (BioGRID) [PMID 31586073]; ATXN2L (BioGRID) [PMID 24981860]; B2M (IntAct) [PMID 28169297]; BRD4 (BioGRID) [PMID 31239290]; C18orf21 (IntAct/BioGRID) [PMID 28514442, 33961781]; C1orf35 (BioGRID) [PMID 24981860]; CAND1 (IntAct/BioGRID) [PMID 21145461]; CAPZB (BioGRID) [PMID 35271311]; CBL (BioGRID) [PMID 19380743]; CBX4 (BioGRID) [PMID 24981860]; CCNF (BioGRID) [PMID 36114006]; CCNT1 (IntAct/BioGRID) [PMID 24981860]; CGAS (BioGRID) [PMID 30471916]; CHMP4C (BioGRID) [PMID 31586073]; CIT (BioGRID) [PMID 31586073]; CNBP (IntAct/BioGRID) [PMID 28514442]; COPS5 (IntAct/BioGRID) [PMID 21145461]; CPSF7 (BioGRID) [PMID 24981860]; CSNK1D (BioGRID) [PMID 24981860]; CSNK2A1 (BioGRID) [PMID 24778252]; CSNK2A2 (BioGRID) [PMID 24778252].
POP1 interacts with CTTN (BioGRID) [PMID 24981860]; CUL1 (IntAct/BioGRID) [PMID 21145461]; CUL3 (IntAct/BioGRID) [PMID 21145461]; DCAF13 (BioGRID) [PMID 24981860]; DCTN1 (BioGRID) [PMID 26344197]; DDB2 (BioGRID) [PMID 22863883]; DDRGK1 (BioGRID) [PMID 32807901]; DDX1 (BioGRID) [PMID 22939629]; DDX21 (BioGRID) [PMID 33961781, 35271311]; DDX42 (BioGRID) [PMID 24981860]; DDX56 (BioGRID) [PMID 24981860]; DGCR8 (IntAct/BioGRID) [PMID 28514442]; DICER1 (BioGRID) [PMID 24778252]; DNAJA2 (BioGRID) [PMID 35831314]; DNAJC8 (BioGRID) [PMID 33957083]; DOT1L (BioGRID) [PMID 35850772]; DRG1 (BioGRID) [PMID 35271311]; E2F4 (BioGRID) [PMID 35253629]; EBNA1BP2 (BioGRID) [PMID 24778252]; EGR1 (IntAct/BioGRID) [PMID 26496610]; EIF2S1 (BioGRID) [PMID 22939629]; EIF6 (BioGRID) [PMID 24778252]; ELOC (BioGRID) [PMID 24778252]; EP300 (BioGRID) [PMID 33742100]; EPB41L2 (BioGRID) [PMID 24981860].
POP1 interacts with ESR1 (IntAct/BioGRID) [PMID 21182205, 31527615]; ESR2 (BioGRID) [PMID 29509190]; FAM76B (BioGRID) [PMID 24981860]; FBL (BioGRID) [PMID 22939629]; FBXO32 (BioGRID) [PMID 33462405]; FGF13 (BioGRID) [PMID 33961781]; FGFBP1 (BioGRID) [PMID 33961781]; FIP1L1 (BioGRID) [PMID 24981860]; FMR1 (IntAct) [PMID 32525608]; FOXA1 (BioGRID) [PMID 27926873]; FOXL2 (IntAct/BioGRID) [PMID 25609649]; FOXQ1 (IntAct/BioGRID) [PMID 25609649]; FZR1 (BioGRID) [PMID 33306668]; G3BP1 (BioGRID) [PMID 26344197]; G3BP2 (BioGRID) [PMID 35271311]; GLI4 (BioGRID) [PMID 33961781]; GPATCH4 (IntAct/BioGRID) [PMID 28514442]; GTF3C3 (BioGRID) [PMID 35831314]; GTPBP4 (BioGRID) [PMID 24778252, 24981860]; H1-0 (BioGRID) [PMID 24778252]; H1-1 (BioGRID) [PMID 26186194, 33961781]; H1-2 (BioGRID) [PMID 33961781]; H1-3 (BioGRID) [PMID 33961781]; H1-4 (BioGRID) [PMID 33961781]; H2AC11 (BioGRID) [PMID 33961781].
POP1 interacts with H2AC13 (BioGRID) [PMID 33961781]; H2AC15 (BioGRID) [PMID 33961781]; H2AC16 (BioGRID) [PMID 33961781]; H2AC17 (BioGRID) [PMID 33961781]; H2AC4 (BioGRID) [PMID 27248496]; H2AC8 (BioGRID) [PMID 27248496]; H2BC3 (BioGRID) [PMID 27248496]; H3C1 (IntAct/BioGRID) [PMID 29568061]; H3C10 (IntAct/BioGRID) [PMID 29568061]; H3C11 (IntAct/BioGRID) [PMID 29568061]; H3C12 (IntAct/BioGRID) [PMID 29568061]; H3C2 (IntAct/BioGRID) [PMID 29568061]; H3C3 (IntAct/BioGRID) [PMID 29568061]; H3C4 (IntAct/BioGRID) [PMID 29568061]; H3C6 (IntAct/BioGRID) [PMID 29568061]; H3C7 (IntAct/BioGRID) [PMID 29568061]; H3C8 (IntAct/BioGRID) [PMID 29568061]; H4C1 (BioGRID) [PMID 27248496, 30804502]; H4C11 (BioGRID) [PMID 27248496, 30804502]; H4C12 (BioGRID) [PMID 27248496, 30804502]; H4C13 (BioGRID) [PMID 27248496, 30804502]; H4C14 (BioGRID) [PMID 27248496, 30804502]; H4C15 (BioGRID) [PMID 27248496, 30804502]; H4C16 (BioGRID) [PMID 27248496, 30804502]; H4C2 (BioGRID) [PMID 27248496, 30804502].
POP1 interacts with H4C3 (BioGRID) [PMID 27248496, 30804502]; H4C4 (BioGRID) [PMID 27248496, 30804502]; H4C5 (BioGRID) [PMID 27248496, 30804502]; H4C6 (BioGRID) [PMID 27248496, 30804502]; H4C8 (BioGRID) [PMID 27248496, 30804502]; H4C9 (BioGRID) [PMID 27248496, 30804502]; HECW2 (BioGRID) [PMID 24163370]; HEXIM1 (IntAct/BioGRID) [PMID 24981860, 29845934]; HNRNPU (IntAct/BioGRID) [PMID 26496610]; HOXA5 (BioGRID) [PMID 24981860]; HTATSF1 (BioGRID) [PMID 22939629]; IFI16 (IntAct/BioGRID) [PMID 25665578, 25693804, 31665637]; ILF3 (BioGRID) [PMID 35271311]; INPPL1 (BioGRID) [PMID 22863883]; JUN (IntAct) [PMID 25609649]; KDF1 (BioGRID) [PMID 32239614]; KIF20A (BioGRID) [PMID 31586073]; KIF2C (IntAct/BioGRID) [PMID 26496610]; KRR1 (BioGRID) [PMID 33961781]; LARP7 (BioGRID) [PMID 26725010, 29845934, 33961781]; LIN28A (IntAct/BioGRID) [PMID 24778252, 33961781, 34816099]; LRPAP1 (BioGRID) [PMID 24981860]; LRRK2 (IntAct/BioGRID) [PMID 31046837]; MAFB (BioGRID) [PMID 31822558]; MAGEB2 (BioGRID) [PMID 33961781].
POP1 interacts with MAST1 (IntAct/BioGRID) [PMID 32707033]; MECP2 (BioGRID) [PMID 24981860]; MEN1 (BioGRID) [PMID 35850772]; MEPCE (BioGRID) [PMID 24981860, 29845934]; METTL17 (BioGRID) [PMID 24778252, 24981860]; MFAP1 (BioGRID) [PMID 24981860]; MKI67 (IntAct/BioGRID) [PMID 26949251]; MLF2 (BioGRID) [PMID 22863883]; MNDA (IntAct/BioGRID) [PMID 25665578]; MOB3C (BioGRID) [PMID 37536630]; MOV10 (BioGRID) [PMID 24778252]; MYBBP1A (BioGRID) [PMID 33961781]; MYC (BioGRID) [PMID 29467282, 35013218, 36424410]; MYCN (BioGRID) [PMID 35013218]; NBR1 (BioGRID) [PMID 33545068]; NEDD8 (BioGRID) [PMID 22863883]; NEIL1 (BioGRID) [PMID 33961781]; NEPRO (BioGRID) [PMID 26472760, 33961781]; NFX1 (BioGRID) [PMID 31059266]; NIFK (IntAct/BioGRID) [PMID 26186194, 28514442, 33961781]; NIPSNAP1 (IntAct/BioGRID) [PMID 26496610]; NONO (BioGRID) [PMID 22939629]; NOP56 (IntAct/BioGRID) [PMID 22939629, 26496610]; NPM1 (IntAct/BioGRID) [PMID 26186194, 28514442, 33961781, 35271311]; NPM3 (BioGRID) [PMID 33961781, 35271311].
POP1 interacts with NR2C2 (BioGRID) [PMID 30463901]; NSRP1 (BioGRID) [PMID 24981860]; NTRK1 (BioGRID) [PMID 25921289]; NUDCD2 (BioGRID) [PMID 32665550]; NUFIP2 (BioGRID) [PMID 24981860]; NUSAP1 (BioGRID) [PMID 24981860]; OASL (IntAct/BioGRID) [PMID 30833792, 33961781]; OBSL1 (BioGRID) [PMID 31343991]; PARP1 (BioGRID) [PMID 35013556]; PES1 (BioGRID) [PMID 25825154]; PIH1D1 (BioGRID) [PMID 28515276]; PINX1 (IntAct) [PMID 17353931]; PLEKHA4 (BioGRID) [PMID 31091453]; PNMA8A (BioGRID) [PMID 33961781]; POP4 (BIND/IntAct/BioGRID/HPRD) [PMID 15096576, 24778252, 26186194, 28514442, 30454648, 33961781 and 1 more]; POP5 (IntAct/BioGRID/HPRD) [PMID 15096576, 30454648, 33961781]; POP7 (IntAct/BioGRID) [PMID 24778252, 30454648, 33961781]; PPIL4 (BioGRID) [PMID 24981860]; PPM1G (BioGRID) [PMID 24778252]; PPP1R10 (BioGRID) [PMID 24981860]; PRC1 (BioGRID) [PMID 31586073]; PRKD1 (IntAct/BioGRID) [PMID 31980649]; PRKN (BioGRID) [PMID 35509820]; PRKRA (BioGRID) [PMID 33961781]; PRMT1 (BioGRID) [PMID 34728620].
POP1 interacts with PRPF40A (BioGRID) [PMID 24981860]; PRR11 (IntAct/BioGRID) [PMID 26186194, 28514442]; PSPC1 (BioGRID) [PMID 24981860, 35271311]; PTEN (BioGRID) [PMID 31685992]; PYCARD (HPRD) [PMID 17178784]; RACK1 (BioGRID) [PMID 35271311]; RAD18 (BioGRID) [PMID 31076518]; RAF1 (BioGRID) [PMID 36244648]; RARA (BioGRID) [PMID 26186194, 28514442, 33961781, 35271311]; RBM25 (BioGRID) [PMID 24981860]; RBM34 (BioGRID) [PMID 24778252]; RBM4 (IntAct/BioGRID) [PMID 28514442, 33961781]; RBM42 (BioGRID) [PMID 35271311]; RBM4B (IntAct/BioGRID) [PMID 26186194, 28514442, 33961781]; RBM8A (BioGRID) [PMID 35271311]; RBPJ (IntAct/BioGRID) [PMID 25609649]; RC3H1 (BioGRID) [PMID 30209976]; RC3H2 (BioGRID) [PMID 30209976]; RCL1 (BioGRID) [PMID 24981860]; RECQL4 (BioGRID) [PMID 29229926]; REXO4 (BioGRID) [PMID 33961781]; RIOK1 (BioGRID) [PMID 21081503]; RNF113A (BioGRID) [PMID 35819319]; RNF123 (BioGRID) [PMID 29676528]; RNF151 (BioGRID) [PMID 33961781].
POP1 interacts with RPL10 (IntAct/BioGRID) [PMID 26496610, 33961781]; RPL13 (BioGRID) [PMID 33961781]; RPL13A (BioGRID) [PMID 33961781]; RPL17 (BioGRID) [PMID 33961781]; RPL19 (BioGRID) [PMID 33961781]; RPL23A (BioGRID) [PMID 24981860]; RPL26 (BioGRID) [PMID 33961781]; RPL3 (BioGRID) [PMID 33961781]; RPL30 (BioGRID) [PMID 33961781]; RPL31 (BioGRID) [PMID 33961781, 34079125]; RPL36 (BioGRID) [PMID 33961781]; RPL36AL (BioGRID) [PMID 33961781]; RPL4 (BioGRID) [PMID 33961781]; RPL5 (BioGRID) [PMID 35271311]; RPL7 (IntAct/BioGRID) [PMID 28514442]; RPL7A (BioGRID) [PMID 33961781]; RPL7L1 (BioGRID) [PMID 24981860]; RPL8 (BioGRID) [PMID 24981860, 26186194]; RPLP0 (BioGRID) [PMID 33961781]; RPP14 (IntAct/BioGRID) [PMID 30454648, 33961781]; RPP21 (IntAct/BioGRID) [PMID 28514442, 30454648, 33961781]; RPP25 (BIND/IntAct/BioGRID/HPRD) [PMID 15096576, 26186194, 28514442, 30454648, 33961781, 35831314]; RPP25L (BioGRID) [PMID 33961781]; RPP30 (IntAct/BioGRID/HPRD) [PMID 11455963, 22863883, 24778252, 28514442, 30454648, 33961781 and 2 more]; RPP38 (BIND/IntAct/BioGRID/HPRD) [PMID 11455963, 15096576, 24778252, 30454648, 35831314].
POP1 interacts with RPP40 (BIND/IntAct/BioGRID/HPRD) [PMID 15096576, 30454648, 35831314]; RPS10 (BioGRID) [PMID 33961781]; RPS16 (BioGRID) [PMID 35271311]; RPS19 (BioGRID) [PMID 24981860, 33961781]; RPS6 (IntAct/BioGRID) [PMID 29568061]; RPSA (BioGRID) [PMID 33961781]; RRP1B (BioGRID) [PMID 24981860]; RRP8 (IntAct/BioGRID) [PMID 28514442]; SART1 (BioGRID) [PMID 24981860]; SART3 (IntAct/BioGRID) [PMID 28514442]; SCARNA22 (BioGRID) [PMID 22751105]; SERBP1 (BioGRID) [PMID 28695742]; SF3A3 (BioGRID) [PMID 26344197]; SIRT1 (BioGRID) [PMID 24778252]; SIRT6 (BioGRID) [PMID 34244565]; SIRT7 (BioGRID) [PMID 22586326]; SNIP1 (BioGRID) [PMID 24981860]; SNRNP40 (BioGRID) [PMID 35831314]; SNRNP70 (IntAct/BioGRID) [PMID 28514442, 29802200]; SORL1 (BioGRID) [PMID 24778252]; SOS1 (HPRD) [PMID 14565974]; SOX2 (IntAct/BioGRID) [PMID 23667531]; SP100 (IntAct/BioGRID) [PMID 24981860]; SRP19 (BioGRID) [PMID 35271311]; SRP68 (BioGRID) [PMID 35271311].
POP1 interacts with SRP72 (BioGRID) [PMID 35271311]; SRPK2 (IntAct/BioGRID) [PMID 32707033]; SRSF1 (BioGRID) [PMID 33961781]; SRSF3 (BioGRID) [PMID 33961781]; SRSF5 (BioGRID) [PMID 33961781]; SRSF6 (BioGRID) [PMID 33961781]; SSB (BioGRID) [PMID 35271311]; STRIP1 (BioGRID) [PMID 22939629]; SURF2 (BioGRID) [PMID 26186194]; SURF6 (BioGRID) [PMID 33961781]; SYK (IntAct/BioGRID) [PMID 32707033]; TAF2 (BioGRID) [PMID 24981860]; TARBP2 (BioGRID) [PMID 24778252]; TIPARP (BioGRID) [PMID 35439318]; TOP1 (BioGRID) [PMID 24981860]; TOX4 (BioGRID) [PMID 24981860]; TP53 (BioGRID) [PMID 32807901]; TRIM67 (BioGRID) [PMID 36215168]; TRIP4 (BioGRID) [PMID 27684187]; UFL1 (BioGRID) [PMID 32807901]; UPF1 (BioGRID) [PMID 24778252]; USP7 (BioGRID) [PMID 36243803]; VIRMA (BioGRID) [PMID 29507755]; VTN (IntAct/BioGRID) [PMID 28514442]; WDR46 (BioGRID) [PMID 28514442, 33961781].
POP1 interacts with WEE2-AS1 (BioGRID) [PMID 36123327]; XPC (IntAct) [PMID 34591642]; YBX1 (IntAct) [PMID 25497084]; YBX2 (BioGRID) [PMID 33961781]; YY1 (BioGRID) [PMID 24981860]; ZBTB2 (BioGRID) [PMID 33301849]; ZBTB38 (BioGRID) [PMID 26186194]; ZBTB47 (BioGRID) [PMID 33961781]; ZC3H10 (BioGRID) [PMID 33961781]; ZC3H3 (BioGRID) [PMID 26186194, 33961781]; ZNF346 (BioGRID) [PMID 33961781]; ZNF622 (BioGRID) [PMID 24778252]; ZNF653 (BioGRID) [PMID 33961781]; ZNF692 (IntAct/BioGRID) [PMID 28514442]; ZNF71 (IntAct/BioGRID) [PMID 28514442]; ZRANB1 (BioGRID) [PMID 35944360].
POP1 is in a complex with POP4 (IntAct/CORUM) [PMID 14681455, 15096576, 16723659, 30454648, 33571640, 34638646]; POP5 (IntAct/CORUM) [PMID 14681455, 15096576, 16723659, 30454648, 33571640, 34638646]; POP7 (IntAct/CORUM) [PMID 14681455, 15096576, 16723659, 30454648, 33571640, 34638646]; RPP14 (IntAct/CORUM) [PMID 14681455, 15096576, 16723659, 30454648, 34638646]; RPP21 (IntAct/CORUM) [PMID 14681455, 15096576, 16723659, 30454648, 34638646]; RPP25 (IntAct/CORUM) [PMID 14681455, 15096576, 16723659, 30454648, 33571640, 34638646]; RPP30 (IntAct/CORUM) [PMID 14681455, 15096576, 16723659, 30454648, 33571640, 34638646]; RPP38 (IntAct/CORUM) [PMID 14681455, 15096576, 16723659, 30454648, 33571640, 34638646]; RPP40 (IntAct/CORUM) [PMID 14681455, 15096576, 16723659, 30454648, 33571640, 34638646].